# Olfactory epithelial cells

Organism: Homo sapiens
Source: PanglaoDB
Organ: Olfactory system
Germ layer: Ectoderm

Canonical markers (1):
OMP

Other markers (130):
- FAIM (Fas apoptotic inhibitory molecule)
- CALB2 (calbindin 2)
- ANO2 (anoctamin 2)
- JAKMIP1 (janus kinase and microtubule interacting protein 1)
- PDE1C (phosphodiesterase 1C)
- CLDN9 (claudin 9)
- TTC9 (tetratricopeptide repeat domain 9)
- CLSTN2 (calsyntenin 2)
- TSTD1 (thiosulfate sulfurtransferase like domain containing 1)
- IFT43 (intraflagellar transport 43)
- SH3GLB2 (SH3 domain containing GRB2 like, endophilin B2)
- THEM6 (thioesterase superfamily member 6)
- RNF121 (ring finger protein 121)
- PPP1R14C (protein phosphatase 1 regulatory inhibitor subunit 14C)
- RIIAD1 (regulatory subunit of type II PKA R-subunit domain containing 1)
- MLF1 (myeloid leukemia factor 1)
- MYCBP (MYC binding protein)
- CNGA2 (cyclic nucleotide gated channel subunit alpha 2)
- TOLLIP (toll interacting protein)
- TTC21A (tetratricopeptide repeat domain 21A)
- FAM81A (family with sequence similarity 81 member A)
- ATF5 (activating transcription factor 5)
- PCOLCE2 (procollagen C-endopeptidase enhancer 2)
- RETREG1 (reticulophagy regulator 1)
- TESC (tescalcin)
- NRG1 (neuregulin 1)
- DNAJB14 (DnaJ heat shock protein family (Hsp40) member B14)
- ACSM4 (acyl-CoA synthetase medium chain family member 4)
- SLC16A11 (solute carrier family 16 member 11)
- EFCAB10 (EF-hand calcium binding domain 10)
- SGPL1 (sphingosine-1-phosphate lyase 1)
- PACRG (parkin coregulated)
- RNF128 (ring finger protein 128)
- WDR54 (WD repeat domain 54)
- FETUB (fetuin B)
- RSPH1 (radial spoke head component 1)
- MAPKAP1 (MAPK associated protein 1)
- OSCP1 (organic solute carrier partner 1)
- MACROD1 (mono-ADP ribosylhydrolase 1)
- ORMDL3 (ORMDL sphingolipid biosynthesis regulator 3)
- EBF2 (EBF transcription factor 2)
- KIF9 (kinesin family member 9)
- CERS5 (ceramide synthase 5)
- EML2 (EMAP like 2)
- SPEF2 (sperm flagellar and cilia associated 2)
- SCN4B (sodium voltage-gated channel beta subunit 4)
- BORCS7 (BLOC-1 related complex subunit 7)
- CFAP126 (cilia and flagella associated protein 126)
- NQO1 (NAD(P)H quinone dehydrogenase 1)
- LMAN2L (lectin, mannose binding 2 like)
- WDFY1 (WD repeat and FYVE domain containing 1)
- NAT14 (N-acetyltransferase 14 (putative))
- H2BC21 (H2B clustered histone 21)
- DUSP14 (dual specificity phosphatase 14)
- SPOCK1 (SPARC (osteonectin), cwcv and kazal like domains proteoglycan 1)
- CMIP (c-Maf inducing protein)
- KCNC4 (potassium voltage-gated channel subfamily C member 4)
- LINGO1 (leucine rich repeat and Ig domain containing 1)
- SPA17 (sperm autoantigenic protein 17)
- CARNS1 (carnosine synthase 1)
- KLHL5 (kelch like family member 5)
- KIFBP (kinesin family binding protein)
- RTP1 (receptor transporter protein 1)
- CNPPD1 (cyclin Pas1/PHO80 domain containing 1)
- TTC5 (tetratricopeptide repeat domain 5)
- CCDC28B (coiled-coil domain containing 28B)
- ENDOD1 (endonuclease domain containing 1)
- SIAH2 (siah E3 ubiquitin protein ligase 2)
- GFY (golgi associated olfactory signaling regulator)
- RIC8B (RIC8 guanine nucleotide exchange factor B)
- STOML3 (stomatin like 3)
- EBF3 (EBF transcription factor 3)
- IMPDH1 (inosine monophosphate dehydrogenase 1)
- TTLL3 (tubulin tyrosine ligase like 3)
- MANEA (mannosidase endo-alpha)
- FAM131C (family with sequence similarity 131 member C)
- NXNL2 (nucleoredoxin like 2)
- CCDC184 (coiled-coil domain containing 184)
- MEIG1 (meiosis/spermiogenesis associated 1)
- GADL1 (GAD like acidic amino acid decarboxylase 1)
- EFNA3 (ephrin A3)
- CBX4 (chromobox 4)
- ABHD3 (abhydrolase domain containing 3, phospholipase)
- NGRN (neugrin, neurite outgrowth associated)
- B9D1 (B9 domain containing 1)
- FSTL5 (follistatin like 5)
- SCN9A (sodium voltage-gated channel alpha subunit 9)
- CNTN4 (contactin 4)
- DUSP8 (dual specificity phosphatase 8)
- GNG13 (G protein subunit gamma 13)
- MAPK15 (mitogen-activated protein kinase 15)
- CNGA4 (cyclic nucleotide gated channel subunit alpha 4)
- STOM (stomatin)
- RTP2 (receptor transporter protein 2)
- GRAMD1C (GRAM domain containing 1C)
- S100A5 (S100 calcium binding protein A5)
- ACBD7 (acyl-CoA binding domain containing 7)
- GNAL (G protein subunit alpha L)
- KCNA5 (potassium voltage-gated channel subfamily A member 5)
- CWC22 (CWC22 spliceosome associated protein)
- TRIM66 (tripartite motif containing 66)
- PKIB (cAMP-dependent protein kinase inhibitor beta)
- CTXN3 (cortexin 3)
- RAB3B (RAB3B, member RAS oncogene family)
- PDE4A (phosphodiesterase 4A)
- LRRC45 (leucine rich repeat containing 45)
- FLRT1 (fibronectin leucine rich transmembrane protein 1)
- ABHD16A (abhydrolase domain containing 16A, phospholipase)
- CASP6 (caspase 6)
- CACNB3 (calcium voltage-gated channel auxiliary subunit beta 3)
- RARG (retinoic acid receptor gamma)
- FGF12 (fibroblast growth factor 12)
- CYB561 (cytochrome b561)
- CIBAR2 (CBY1 interacting BAR domain containing 2)
- EFNA5 (ephrin A5)
- IFT54 (intraflagellar transport 54)
- MAPK8IP2 (mitogen-activated protein kinase 8 interacting protein 2)
- AK1 (adenylate kinase 1)
- HOMER2 (homer scaffold protein 2)
- ARL6 (ARF like GTPase 6)
- TMEM107 (transmembrane protein 107)
- LRRIQ1 (leucine rich repeats and IQ motif containing 1)
- IFT74 (intraflagellar transport 74)
- GOLGA7B (golgin A7 family member B)
- CLGN (calmegin)
- ACSL6 (acyl-CoA synthetase long chain family member 6)
- RD3 (RD3 regulator of GUCY2D)
- ELMOD3 (ELMO domain containing 3)
- RNF220 (ring finger protein 220)
- CARTPT (CART prepropeptide)
